protein-arginine omega-N asymmetric methyltransferase activity (GO:0035242)
Danio rerio, FishEnrichr library GO Molecular Function 2018

Set type: genes annotated to a Gene Ontology molecular function

Genes (10):
prmt8b, prmt1, carm1l, prmt3, prmt9, LOC556054, prmt7, carm1, prmt2, prmt6
